# methohexital

Organism: Homo sapiens
Source: DrugCentral

Targets (6):
- CHRNA2 (cholinergic receptor nicotinic alpha 2 subunit): ion channel
- GABRA1 (gamma-aminobutyric acid type A receptor subunit alpha1): positive allosteric modulator; mechanism of action; ion channel
- GABRB3 (gamma-aminobutyric acid type A receptor subunit beta3): positive allosteric modulator; mechanism of action; ion channel
- CHRNB2 (cholinergic receptor nicotinic beta 2 subunit): ion channel
- GABRG2 (gamma-aminobutyric acid type A receptor subunit gamma2): positive allosteric modulator; mechanism of action; ion channel
- GLRA1 (glycine receptor alpha 1): ion channel
